microRNA set: Ikzf5
Species: Mus musculus
Database: miEAA, miRTarBase mature

microRNAs (14):
mmu-miR-297b-3p, mmu-miR-369-3p, mmu-miR-200c-3p, mmu-miR-466l-3p, mmu-miR-344d-3p, mmu-miR-466d-3p, mmu-miR-467g, mmu-miR-429-3p, mmu-miR-200b-3p, mmu-miR-410-3p, mmu-miR-362-5p, mmu-miR-344e-3p, mmu-miR-466a-3p, mmu-miR-466e-3p
